Organism: Homo sapiens
Source: Harmonizome dataset GeneRIF Biological Term Annotations
Set type: biological term
Association: gene-biological term associations from literature-supported statements describing functions of genes
Measurement: association by literature curation

Genes (13):
WT1, HPSE2, HLA-E, CTSG, TPBG, EPHA2, KDM5B, HLA-B, ELAVL4, PSCA, HLA-A, CGB3, PTHLH

Gene list: hlaa0201
